Gene list: Vernal keratitis
Species: Homo sapiens
Database: Enrichr library Rare Diseases AutoRIF ARCHS4 Predictions
Set type: genes associated with a disease
Resource: https://amp.pharm.mssm.edu/geneshot/

Genes (200):
ADA2, ADCY7, ADGRE2, ADORA2A, AMPD3, ANXA11, AOAH, AP5B1, APOBR, APOL6, AQP9, ARAP1, ARHGAP27, ARHGAP30, ARHGAP4, ARRB2, BCL3, C1QA, C1QC, C3AR1, C5AR1, CASP4, CASP5, CCR1, CCRL2,
CD14, CD163, CD300LB, CD4, CD53, CD68, CD84, CEBPB, CFLAR, CHST11, CLEC4E, CREG1, CSF1R, CSF2RB, CTSB, CTSS, CTSZ, CXCL16, CYBA, CYBB, CYTH4, DDX60L, DHX58, DOCK2, EFHD2,
EHBP1L1, EHD1, ELF4, EMILIN2, FCER1G, FCGRT, FERMT3, FGR, FMNL1, FTL, GBP2, GLIPR2, GMIP, GPR132, GPR84, GPSM3, GRN, HCK, HCLS1, HK3, HLA-A, HLA-B, HLA-E, IFI30, IFNGR2,
IGSF6, IL10RA, IL10RB, IL17RA, IL1RN, IL6R, IRAK3, IRF1, IRF5, IRF9, ITGAM, ITGAX, ITM2B, KCNE3, KCNQ1, LACTB, LAPTM5, LCP1, LCP2, LGALS9, LILRA6, LILRB1, LILRB2, LILRB3, LILRB4,
LILRB5, LITAF, LRRC25, LYN, MAN2B1, MAPK13, MGAT1, MMP19, MMP9, MOB3C, MPEG1, MS4A7, MVP, MX2, MYO1F, MYO9B, NCF2, NCF4, NCKAP1L, NFAM1, NFKB1, NINJ1, NOD2, NPL, OGFRL1,
OSCAR, PARP12, PFKFB3, PIK3AP1, PIK3R5, PILRA, PLAUR, PLB1, PLBD1, PLCB2, PLEK, PLEKHO1, PLEKHO2, PRKCD, PSAP, PSTPIP2, PTAFR, PTPRE, PTPRJ, RAB7B, RASSF5, RELB, RHOG, RNF149, RNF19B,
RPS6KA1, SAMHD1, SBNO2, SCPEP1, SECTM1, SIGLEC1, SIGLEC14, SIGLEC9, SIRPA, SIRPB1, SLAMF7, SLC11A1, SLC15A3, SLC43A2, SLC7A7, SOCS3, SOD2, SPI1, SQOR, STAB1, STAT6, STX11, STXBP2, SUSD6, TAP1,
TBXAS1, TCIRG1, TEP1, TFEC, THEMIS2, TLR2, TLR8, TMEM127, TNFAIP2, TNFAIP8, TNFRSF14, TNFRSF1B, TNFSF13, TNIP1, TOM1, TRAF1, TYMP, TYROBP, UNC93B1, VASP, VAV1, VSIR, WAS, WIPF1, ZC3H12A
